Organism: Homo sapiens
Source: miEAA, GO Annotations indirect mature

microRNAs (723):
hsa-let-7a-3p, hsa-let-7a-5p, hsa-let-7b-3p, hsa-let-7b-5p, hsa-let-7c-5p, hsa-let-7d-5p, hsa-let-7e-5p, hsa-let-7f-1-3p, hsa-let-7f-2-3p, hsa-let-7f-5p, hsa-let-7g-5p, hsa-let-7i-5p, hsa-miR-1-3p, hsa-miR-100-3p, hsa-miR-101-3p, hsa-miR-101-5p, hsa-miR-103a-2-5p, hsa-miR-103a-3p, hsa-miR-105-5p, hsa-miR-106a-5p, hsa-miR-106b-5p, hsa-miR-107, hsa-miR-10a-3p, hsa-miR-1178-3p, hsa-miR-1185-1-3p,
hsa-miR-1185-2-3p, hsa-miR-1200, hsa-miR-122-3p, hsa-miR-122-5p, hsa-miR-1225-3p, hsa-miR-1226-3p, hsa-miR-1233-3p, hsa-miR-1236-3p, hsa-miR-124-3p, hsa-miR-1244, hsa-miR-1247-5p, hsa-miR-1248, hsa-miR-1255a, hsa-miR-1255b-5p, hsa-miR-125a-3p, hsa-miR-125a-5p, hsa-miR-125b-5p, hsa-miR-126-5p, hsa-miR-1268a, hsa-miR-1268b, hsa-miR-1271-5p, hsa-miR-1273h-5p, hsa-miR-1277-3p, hsa-miR-1277-5p, hsa-miR-128-3p,
hsa-miR-1283, hsa-miR-1289, hsa-miR-129-1-3p, hsa-miR-129-2-3p, hsa-miR-129-5p, hsa-miR-1294, hsa-miR-1295b-3p, hsa-miR-1304-5p, hsa-miR-1305, hsa-miR-1307-3p, hsa-miR-130a-3p, hsa-miR-130b-3p, hsa-miR-130b-5p, hsa-miR-132-3p, hsa-miR-1321, hsa-miR-1323, hsa-miR-1324, hsa-miR-133a-3p, hsa-miR-135a-5p, hsa-miR-135b-5p, hsa-miR-136-5p, hsa-miR-138-5p, hsa-miR-140-5p, hsa-miR-142-3p, hsa-miR-142-5p,
hsa-miR-143-3p, hsa-miR-143-5p, hsa-miR-144-3p, hsa-miR-145-3p, hsa-miR-145-5p, hsa-miR-1470, hsa-miR-148a-3p, hsa-miR-148a-5p, hsa-miR-149-3p, hsa-miR-151a-5p, hsa-miR-154-3p, hsa-miR-155-5p, hsa-miR-15a-5p, hsa-miR-15b-5p, hsa-miR-16-1-3p, hsa-miR-16-2-3p, hsa-miR-16-5p, hsa-miR-17-3p, hsa-miR-17-5p, hsa-miR-181a-5p, hsa-miR-181b-2-3p, hsa-miR-181b-3p, hsa-miR-181b-5p, hsa-miR-181c-5p, hsa-miR-181d-3p,
hsa-miR-181d-5p, hsa-miR-182-5p, hsa-miR-1827, hsa-miR-183-5p, hsa-miR-184, hsa-miR-185-3p, hsa-miR-185-5p, hsa-miR-186-3p, hsa-miR-186-5p, hsa-miR-18a-3p, hsa-miR-18a-5p, hsa-miR-18b-3p, hsa-miR-18b-5p, hsa-miR-190a-3p, hsa-miR-190a-5p, hsa-miR-190b-5p, hsa-miR-1915-5p, hsa-miR-192-3p, hsa-miR-192-5p, hsa-miR-193b-3p, hsa-miR-193b-5p, hsa-miR-195-3p, hsa-miR-195-5p, hsa-miR-196a-5p, hsa-miR-196b-3p,
hsa-miR-196b-5p, hsa-miR-197-3p, hsa-miR-1976, hsa-miR-199a-3p, hsa-miR-199a-5p, hsa-miR-19a-3p, hsa-miR-19b-1-5p, hsa-miR-19b-2-5p, hsa-miR-19b-3p, hsa-miR-200b-3p, hsa-miR-200c-3p, hsa-miR-203a-3p, hsa-miR-204-5p, hsa-miR-205-5p, hsa-miR-2053, hsa-miR-206, hsa-miR-208a-5p, hsa-miR-208b-5p, hsa-miR-20a-5p, hsa-miR-20b-5p, hsa-miR-21-5p, hsa-miR-211-3p, hsa-miR-211-5p, hsa-miR-2110, hsa-miR-2115-5p,
hsa-miR-212-3p, hsa-miR-214-3p, hsa-miR-214-5p, hsa-miR-215-5p, hsa-miR-216a-3p, hsa-miR-216b-3p, hsa-miR-216b-5p, hsa-miR-218-5p, hsa-miR-22-3p, hsa-miR-222-3p, hsa-miR-222-5p, hsa-miR-223-5p, hsa-miR-224-5p, hsa-miR-2355-5p, hsa-miR-23a-3p, hsa-miR-24-3p, hsa-miR-2467-5p, hsa-miR-25-3p, hsa-miR-25-5p, hsa-miR-2682-5p, hsa-miR-26a-5p, hsa-miR-26b-5p, hsa-miR-27a-3p, hsa-miR-27b-3p, hsa-miR-28-5p,
hsa-miR-296-3p, hsa-miR-296-5p, hsa-miR-297, hsa-miR-299-3p, hsa-miR-29a-3p, hsa-miR-29b-3p, hsa-miR-300, hsa-miR-301a-3p, hsa-miR-301a-5p, hsa-miR-301b-3p, hsa-miR-301b-5p, hsa-miR-302a-3p, hsa-miR-302a-5p, hsa-miR-3065-5p, hsa-miR-3074-5p, hsa-miR-30a-3p, hsa-miR-30a-5p, hsa-miR-30b-3p, hsa-miR-30b-5p, hsa-miR-30c-1-3p, hsa-miR-30c-2-3p, hsa-miR-30c-5p, hsa-miR-30d-3p, hsa-miR-30d-5p, hsa-miR-30e-3p,
hsa-miR-30e-5p, hsa-miR-31-5p, hsa-miR-3119, hsa-miR-3122, hsa-miR-3125, hsa-miR-3133, hsa-miR-3135b, hsa-miR-3140-3p, hsa-miR-3148, hsa-miR-3150a-3p, hsa-miR-3150b-3p, hsa-miR-3157-3p, hsa-miR-3157-5p, hsa-miR-3158-5p, hsa-miR-3159, hsa-miR-3160-3p, hsa-miR-3161, hsa-miR-3163, hsa-miR-3165, hsa-miR-3170, hsa-miR-3174, hsa-miR-3175, hsa-miR-3179, hsa-miR-3182, hsa-miR-3183,
hsa-miR-3185, hsa-miR-3188, hsa-miR-3194-3p, hsa-miR-3197, hsa-miR-3198, hsa-miR-32-5p, hsa-miR-3202, hsa-miR-320a-3p, hsa-miR-320b, hsa-miR-323a-3p, hsa-miR-323b-3p, hsa-miR-324-3p, hsa-miR-329-3p, hsa-miR-335-3p, hsa-miR-335-5p, hsa-miR-338-5p, hsa-miR-33a-3p, hsa-miR-33a-5p, hsa-miR-33b-5p, hsa-miR-342-3p, hsa-miR-34a-3p, hsa-miR-34a-5p, hsa-miR-34b-3p, hsa-miR-34b-5p, hsa-miR-34c-5p,
hsa-miR-3605-5p, hsa-miR-3609, hsa-miR-3614-3p, hsa-miR-3616-5p, hsa-miR-3617-5p, hsa-miR-362-3p, hsa-miR-363-3p, hsa-miR-3649, hsa-miR-3652, hsa-miR-3663-3p, hsa-miR-3664-5p, hsa-miR-3666, hsa-miR-3667-3p, hsa-miR-367-3p, hsa-miR-3671, hsa-miR-3672, hsa-miR-3674, hsa-miR-3677-5p, hsa-miR-3681-3p, hsa-miR-3686, hsa-miR-3689a-3p, hsa-miR-3689b-3p, hsa-miR-3689c, hsa-miR-3689d, hsa-miR-3692-5p,
hsa-miR-370-3p, hsa-miR-3714, hsa-miR-371a-3p, hsa-miR-371b-3p, hsa-miR-373-3p, hsa-miR-375-3p, hsa-miR-376a-5p, hsa-miR-377-3p, hsa-miR-377-5p, hsa-miR-378a-3p, hsa-miR-381-3p, hsa-miR-382-5p, hsa-miR-3910, hsa-miR-3912-5p, hsa-miR-3913-5p, hsa-miR-3916, hsa-miR-3919, hsa-miR-3924, hsa-miR-3927-3p, hsa-miR-3927-5p, hsa-miR-3929, hsa-miR-3936, hsa-miR-3944-5p, hsa-miR-3975, hsa-miR-3977,
hsa-miR-410-3p, hsa-miR-421, hsa-miR-423-5p, hsa-miR-424-5p, hsa-miR-4252, hsa-miR-4253, hsa-miR-4256, hsa-miR-4261, hsa-miR-4270, hsa-miR-4271, hsa-miR-4273, hsa-miR-4279, hsa-miR-4284, hsa-miR-4286, hsa-miR-4287, hsa-miR-4289, hsa-miR-429, hsa-miR-4294, hsa-miR-4295, hsa-miR-4297, hsa-miR-4301, hsa-miR-4306, hsa-miR-4309, hsa-miR-431-5p, hsa-miR-4310,
hsa-miR-4311, hsa-miR-4316, hsa-miR-4324, hsa-miR-4328, hsa-miR-4420, hsa-miR-4421, hsa-miR-4426, hsa-miR-4430, hsa-miR-4432, hsa-miR-4433a-3p, hsa-miR-4434, hsa-miR-4436b-5p, hsa-miR-4437, hsa-miR-4438, hsa-miR-4441, hsa-miR-4468, hsa-miR-4469, hsa-miR-4478, hsa-miR-448, hsa-miR-4487, hsa-miR-449a, hsa-miR-449b-3p, hsa-miR-449c-5p, hsa-miR-4504, hsa-miR-450a-1-3p,
hsa-miR-450a-2-3p, hsa-miR-4510, hsa-miR-4514, hsa-miR-4516, hsa-miR-451a, hsa-miR-451b, hsa-miR-4524a-3p, hsa-miR-4531, hsa-miR-454-3p, hsa-miR-454-5p, hsa-miR-455-3p, hsa-miR-4638-5p, hsa-miR-4639-3p, hsa-miR-4643, hsa-miR-4644, hsa-miR-4647, hsa-miR-4649-3p, hsa-miR-4662a-3p, hsa-miR-4662b, hsa-miR-4666a-3p, hsa-miR-4666b, hsa-miR-4667-3p, hsa-miR-4668-5p, hsa-miR-4670-3p, hsa-miR-4675,
hsa-miR-4677-3p, hsa-miR-4685-3p, hsa-miR-4685-5p, hsa-miR-4689, hsa-miR-4691-3p, hsa-miR-4691-5p, hsa-miR-4692, hsa-miR-4695-3p, hsa-miR-4699-3p, hsa-miR-4703-3p, hsa-miR-4704-3p, hsa-miR-4705, hsa-miR-4708-5p, hsa-miR-4709-3p, hsa-miR-4711-3p, hsa-miR-4714-5p, hsa-miR-4716-3p, hsa-miR-4717-3p, hsa-miR-4720-3p, hsa-miR-4722-3p, hsa-miR-4722-5p, hsa-miR-4723-3p, hsa-miR-4723-5p, hsa-miR-4725-3p, hsa-miR-4728-5p,
hsa-miR-4731-5p, hsa-miR-4732-5p, hsa-miR-4739, hsa-miR-4740-3p, hsa-miR-4741, hsa-miR-4747-3p, hsa-miR-4747-5p, hsa-miR-4750-3p, hsa-miR-4753-3p, hsa-miR-4756-5p, hsa-miR-4760-5p, hsa-miR-4761-3p, hsa-miR-4762-5p, hsa-miR-4768-3p, hsa-miR-4768-5p, hsa-miR-4770, hsa-miR-4778-5p, hsa-miR-4781-5p, hsa-miR-4784, hsa-miR-4789-5p, hsa-miR-4793-5p, hsa-miR-4795-5p, hsa-miR-4796-3p, hsa-miR-4797-5p, hsa-miR-4799-5p,
hsa-miR-483-3p, hsa-miR-484, hsa-miR-485-5p, hsa-miR-487a-3p, hsa-miR-487b-3p, hsa-miR-488-5p, hsa-miR-492, hsa-miR-494-3p, hsa-miR-495-3p, hsa-miR-495-5p, hsa-miR-497-5p, hsa-miR-498-5p, hsa-miR-499a-3p, hsa-miR-499b-3p, hsa-miR-5000-5p, hsa-miR-5003-5p, hsa-miR-5011-3p, hsa-miR-5011-5p, hsa-miR-502-5p, hsa-miR-504-3p, hsa-miR-505-3p, hsa-miR-506-3p, hsa-miR-5088-5p, hsa-miR-511-3p, hsa-miR-511-5p,
hsa-miR-512-5p, hsa-miR-513a-5p, hsa-miR-513c-5p, hsa-miR-514a-5p, hsa-miR-514b-5p, hsa-miR-515-5p, hsa-miR-516a-3p, hsa-miR-516a-5p, hsa-miR-516b-3p, hsa-miR-5190, hsa-miR-5195-3p, hsa-miR-5196-3p, hsa-miR-5196-5p, hsa-miR-5197-5p, hsa-miR-519a-3p, hsa-miR-519b-3p, hsa-miR-519c-3p, hsa-miR-519d-3p, hsa-miR-519e-5p, hsa-miR-524-5p, hsa-miR-526b-3p, hsa-miR-539-5p, hsa-miR-544b, hsa-miR-548a-3p, hsa-miR-548a-5p,
hsa-miR-548aa, hsa-miR-548ab, hsa-miR-548ad-5p, hsa-miR-548ae-5p, hsa-miR-548ah-5p, hsa-miR-548ak, hsa-miR-548am-5p, hsa-miR-548an, hsa-miR-548ap-3p, hsa-miR-548ap-5p, hsa-miR-548aq-5p, hsa-miR-548ar-3p, hsa-miR-548ar-5p, hsa-miR-548as-3p, hsa-miR-548as-5p, hsa-miR-548at-3p, hsa-miR-548at-5p, hsa-miR-548au-3p, hsa-miR-548au-5p, hsa-miR-548av-3p, hsa-miR-548av-5p, hsa-miR-548ay-3p, hsa-miR-548ay-5p, hsa-miR-548az-3p, hsa-miR-548b-5p,
hsa-miR-548bb-5p, hsa-miR-548c-3p, hsa-miR-548c-5p, hsa-miR-548d-5p, hsa-miR-548e-3p, hsa-miR-548f-3p, hsa-miR-548g-3p, hsa-miR-548h-5p, hsa-miR-548i, hsa-miR-548j-5p, hsa-miR-548k, hsa-miR-548l, hsa-miR-548o-3p, hsa-miR-548o-5p, hsa-miR-548t-3p, hsa-miR-548w, hsa-miR-548y, hsa-miR-550a-3p, hsa-miR-556-3p, hsa-miR-558, hsa-miR-5581-5p, hsa-miR-5582-3p, hsa-miR-5585-5p, hsa-miR-5589-3p, hsa-miR-5589-5p,
hsa-miR-559, hsa-miR-5590-3p, hsa-miR-561-3p, hsa-miR-567, hsa-miR-5688, hsa-miR-5691, hsa-miR-5692b, hsa-miR-5692c, hsa-miR-5693, hsa-miR-5698, hsa-miR-5699-3p, hsa-miR-5703, hsa-miR-573, hsa-miR-574-5p, hsa-miR-576-5p, hsa-miR-581, hsa-miR-582-5p, hsa-miR-584-5p, hsa-miR-585-3p, hsa-miR-586, hsa-miR-590-3p, hsa-miR-592, hsa-miR-599, hsa-miR-603, hsa-miR-607,
hsa-miR-6073, hsa-miR-6077, hsa-miR-6083, hsa-miR-6085, hsa-miR-6086, hsa-miR-6088, hsa-miR-6127, hsa-miR-6129, hsa-miR-6130, hsa-miR-6133, hsa-miR-6134, hsa-miR-622, hsa-miR-624-3p, hsa-miR-624-5p, hsa-miR-625-5p, hsa-miR-627-3p, hsa-miR-627-5p, hsa-miR-641, hsa-miR-6499-3p, hsa-miR-6504-3p, hsa-miR-6507-3p, hsa-miR-6507-5p, hsa-miR-6512-3p, hsa-miR-6513-5p, hsa-miR-6514-3p,
hsa-miR-6516-5p, hsa-miR-655-5p, hsa-miR-656-3p, hsa-miR-660-3p, hsa-miR-663a, hsa-miR-665, hsa-miR-668-3p, hsa-miR-671-5p, hsa-miR-6720-5p, hsa-miR-6722-5p, hsa-miR-6727-3p, hsa-miR-6731-5p, hsa-miR-6732-5p, hsa-miR-6734-3p, hsa-miR-6739-3p, hsa-miR-6741-3p, hsa-miR-6747-3p, hsa-miR-6748-3p, hsa-miR-6749-3p, hsa-miR-6752-3p, hsa-miR-6754-5p, hsa-miR-6756-3p, hsa-miR-6758-5p, hsa-miR-6760-5p, hsa-miR-6763-5p,
hsa-miR-6765-5p, hsa-miR-6769b-3p, hsa-miR-6771-3p, hsa-miR-6773-3p, hsa-miR-6777-3p, hsa-miR-6779-5p, hsa-miR-6780a-5p, hsa-miR-6780b-5p, hsa-miR-6785-5p, hsa-miR-6786-3p, hsa-miR-6788-5p, hsa-miR-6789-3p, hsa-miR-6791-3p, hsa-miR-6792-3p, hsa-miR-6793-3p, hsa-miR-6794-5p, hsa-miR-6795-5p, hsa-miR-6799-5p, hsa-miR-6805-3p, hsa-miR-6807-5p, hsa-miR-6808-3p, hsa-miR-6808-5p, hsa-miR-6809-3p, hsa-miR-6810-5p, hsa-miR-6811-3p,
hsa-miR-6813-5p, hsa-miR-6817-3p, hsa-miR-6826-5p, hsa-miR-6829-3p, hsa-miR-6830-3p, hsa-miR-6831-5p, hsa-miR-6832-3p, hsa-miR-6832-5p, hsa-miR-6833-3p, hsa-miR-6837-5p, hsa-miR-6838-5p, hsa-miR-6840-3p, hsa-miR-6841-3p, hsa-miR-6845-3p, hsa-miR-6846-3p, hsa-miR-6847-3p, hsa-miR-6849-3p, hsa-miR-6851-5p, hsa-miR-6853-5p, hsa-miR-6855-5p, hsa-miR-6856-5p, hsa-miR-6857-5p, hsa-miR-6858-5p, hsa-miR-6859-3p, hsa-miR-6859-5p,
hsa-miR-6862-5p, hsa-miR-6864-3p, hsa-miR-6864-5p, hsa-miR-6867-3p, hsa-miR-6867-5p, hsa-miR-6868-3p, hsa-miR-6869-5p, hsa-miR-6870-5p, hsa-miR-6873-3p, hsa-miR-6873-5p, hsa-miR-6880-5p, hsa-miR-6883-3p, hsa-miR-6883-5p, hsa-miR-6884-3p, hsa-miR-6884-5p, hsa-miR-6887-5p, hsa-miR-6888-5p, hsa-miR-6893-3p, hsa-miR-6893-5p, hsa-miR-6894-5p, hsa-miR-7-5p, hsa-miR-7106-5p, hsa-miR-7110-3p, hsa-miR-7111-3p, hsa-miR-7111-5p,
hsa-miR-7113-3p, hsa-miR-7113-5p, hsa-miR-7152-5p, hsa-miR-7155-5p, hsa-miR-7156-5p, hsa-miR-7157-5p, hsa-miR-7159-5p, hsa-miR-7160-5p, hsa-miR-7162-5p, hsa-miR-744-5p, hsa-miR-7515, hsa-miR-760, hsa-miR-766-3p, hsa-miR-769-5p, hsa-miR-7705, hsa-miR-7706, hsa-miR-7847-3p, hsa-miR-7852-3p, hsa-miR-7854-3p, hsa-miR-7856-5p, hsa-miR-7973, hsa-miR-7977, hsa-miR-8054, hsa-miR-8061, hsa-miR-8070,
hsa-miR-8071, hsa-miR-8074, hsa-miR-8085, hsa-miR-8485, hsa-miR-873-3p, hsa-miR-887-5p, hsa-miR-889-3p, hsa-miR-889-5p, hsa-miR-9-3p, hsa-miR-921, hsa-miR-924, hsa-miR-92a-1-5p, hsa-miR-92a-2-5p, hsa-miR-92a-3p, hsa-miR-92b-3p, hsa-miR-93-3p, hsa-miR-93-5p, hsa-miR-935, hsa-miR-940, hsa-miR-942-3p, hsa-miR-96-5p, hsa-miR-98-3p, hsa-miR-98-5p

microRNA set: ERK1 and ERK2 cascade (GO:0070371)
